# Aass

Organism: Mus musculus
Source: miEAA, miRTarBase mature

microRNAs (2):
mmu-miR-1953, mmu-miR-382-5p
